Organism: Danio rerio
Source: Gene Ontology annotations
Aspect: molecular function
Evidence codes: IBA biological aspect of ancestor

Genes annotated directly (2):
- crhr1: enables, IBA
- crhr2: enables, IBA

GO term: corticotropin-releasing hormone receptor activity
Combining with corticotropin-releasing hormone and transmitting the signal to initiate a change in cell activity.
Identifier: GO:0043404
Synonyms: adrenocorticotropin-releasing hormone receptor activity; corticotropin-releasing factor receptor activity; CRF receptor activity; CRH receptor activity
Parent terms: is a signaling receptor activity
